mitochondrion (part 4 of 6)
Mus musculus, Gene Ontology annotations

A semiautonomous, self replicating organelle that occurs in varying numbers, shapes, and sizes in the cytoplasm of virtually all eukaryotic cells. It is notably the site of tissue respiration.

Identifier: GO:0005739
Synonyms: mitochondria
Parent terms: is a intracellular membrane-bounded organelle; part of cytoplasm
Child terms with annotated genes: mitochondrial envelope (895); mitochondrial matrix (446); mitochondrial protein-containing complex (185)
Aspect: cellular component
Evidence codes: EXP inferred from experiment; HDA high-throughput direct assay; IBA biological aspect of ancestor; IC inferred by curator; IDA direct assay; IEA electronic annotation; IMP mutant phenotype; ISA sequence alignment; ISO sequence orthology; ISS sequence or structural similarity; NAS non-traceable author statement; TAS traceable author statement

Genes annotated directly, continued:
- Chchd3: located in, HDA (part of heart) PMID:14651853; HDA (part of liver) PMID:14651853; HDA (part of brain) PMID:14651853; HDA (part of metanephros) PMID:14651853; 4 more
- Slc25a33: is active in, IBA | located in, HDA PMID:18614015
- Disc1: located in, ISO; ISS; IEA
- Acad10 (acyl-Coenzyme A dehydrogenase family, member 10): is active in, IBA | located in, HDA (part of heart) PMID:14651853; HDA (part of liver) PMID:14651853; HDA (part of brain) PMID:14651853; HDA (part of metanephros) PMID:14651853; 2 more
- Otc: is active in, IBA | located in, HDA (part of heart) PMID:14651853; HDA (part of liver) PMID:14651853; HDA (part of brain) PMID:14651853; HDA (part of metanephros) PMID:14651853; 3 more
- Fis1: located in, HDA (part of heart) PMID:14651853; HDA (part of liver) PMID:14651853; HDA (part of brain) PMID:14651853; HDA (part of metanephros) PMID:14651853; 4 more
- Vps54: is active in, IMP PMID:22486171
- Dbi (diazepam binding inhibitor): located in, HDA (part of heart) PMID:14651853; HDA (part of liver) PMID:14651853; HDA (part of brain) PMID:14651853; HDA (part of metanephros) PMID:14651853
- Top1mt: located in, HDA PMID:18614015; IEA; ISO
- Ddx21: located in, NAS PMID:21703541; IEA
- Ech1: is active in, IBA | located in, HDA (part of heart) PMID:14651853; HDA (part of liver) PMID:14651853; HDA (part of brain) PMID:14651853; HDA (part of metanephros) PMID:14651853; 3 more
- Pccb: is active in, IBA | located in, HDA (part of heart) PMID:14651853; HDA (part of liver) PMID:14651853; HDA (part of brain) PMID:14651853; HDA (part of metanephros) PMID:14651853; 1 more
- Abcd2: located in, HDA PMID:18614015
- Ppif: located in, HDA (part of heart) PMID:14651853; HDA (part of liver) PMID:14651853; HDA (part of brain) PMID:14651853; HDA (part of metanephros) PMID:14651853; 3 more
- Mterf3: is active in, IBA | located in, HDA PMID:18614015; ISS; IEA; ISO
- Bcl2l11: is active in, IBA | located in, IDA (part of T cell) PMID:15136728; IDA PMID:12142566; IEA; ISO
- Fahd1: is active in, IBA | located in, HDA (part of heart) PMID:14651853; HDA (part of liver) PMID:14651853; HDA (part of brain) PMID:14651853; HDA (part of metanephros) PMID:14651853; 4 more
- Oxct2b: is active in, IBA | located in, HDA PMID:18614015; IEA; ISA PMID:11756565
- Iscu: located in, HDA (part of heart) PMID:14651853; HDA (part of liver) PMID:14651853; HDA (part of brain) PMID:14651853; HDA (part of metanephros) PMID:14651853; 6 more
- Dhodh: located in, HDA (part of liver) PMID:14651853; HDA (part of brain) PMID:14651853; HDA (part of metanephros) PMID:14651853; HDA PMID:18614015; 2 more
- Pdp1 (pyruvate dehydrogenase phosphatase catalytic subunit 1): is active in, IBA | located in, HDA PMID:18614015; ISS; IEA; ISO
- Mrpl19: located in, HDA PMID:18614015; ISS; IEA; ISO
- Dnajc15: located in, HDA PMID:18614015; IDA (part of T cell) PMID:23530063
- Prr5l: located in, HDA PMID:18614015
- Sdha: is active in, IDA PMID:26644517; IBA | located in, HDA (part of liver) PMID:14651853; HDA (part of brain) PMID:14651853; HDA (part of metanephros) PMID:14651853; IDA PMID:16120479; 5 more
- Acot9: is active in, IBA | located in, IDA PMID:10383425; HDA PMID:18614015; IEA
- Lyrm1 (LYR motif containing 1): located in, HDA PMID:18614015; IEA
- Gfer: is active in, IBA | located in, HDA (part of heart) PMID:14651853; HDA (part of liver) PMID:14651853; HDA (part of brain) PMID:14651853; HDA (part of metanephros) PMID:14651853; 4 more
- Chdh: located in, HDA PMID:18614015
- Oxct2a: is active in, IBA | located in, TAS PMID:11756565; HDA (part of heart) PMID:14651853; HDA (part of liver) PMID:14651853; HDA (part of brain) PMID:14651853; 3 more
- Vamp8: located in, HDA PMID:18614015
- Hspe1-rs1: is active in, IBA | located in, HDA PMID:18614015; IEA; ISO
- Perp: located in, IDA PMID:10733530; HDA (part of heart) PMID:14651853; HDA (part of liver) PMID:14651853; HDA (part of brain) PMID:14651853; 1 more
- Smpd5: located in, IDA PMID:20378533
- Acsf3: is active in, IBA | located in, HDA PMID:18614015; ISS; IEA; ISO
- Sord: located in, IDA PMID:18799757
- Mettl8: is active in, ISS; ISO | located in, ISS; IEA; ISO
- Neurl4: is active in, IEA; ISO PMID:35157000
- Zdhhc8: located in, IDA (part of brain) PMID:18775783
- Ndufb7: located in, HDA (part of heart) PMID:14651853; HDA (part of liver) PMID:14651853; HDA (part of brain) PMID:14651853; HDA (part of metanephros) PMID:14651853; 2 more
- Aldh9a1: located in, HDA PMID:18614015
- Ndufb11b (NADH:ubiquinone oxidoreductase subunit B11B): located in, HDA PMID:18614015; ISO
- Lrpprc: colocalizes with, ISS; ISO | is active in, IBA | located in, HDA (part of heart) PMID:14651853; HDA (part of liver) PMID:14651853; HDA (part of brain) PMID:14651853; HDA (part of metanephros) PMID:14651853; 7 more
- Higd1a: is active in, IBA | located in, HDA PMID:18614015; IDA PMID:21856340; IEA; ISO | part of, IDA PMID:23646141
- Ambra1: colocalizes with, IEA; ISO | is active in, ISO | located in, ISS; IEA; ISO
- Ldhd: is active in, IBA | located in, EXP PMID:12127981; HDA (part of heart) PMID:14651853; HDA (part of liver) PMID:14651853; HDA (part of brain) PMID:14651853; 4 more
- Dnajc19: located in, HDA PMID:18614015; IEA; ISO
- Atad3a: is active in, IBA | located in, HDA (part of heart) PMID:14651853; HDA (part of liver) PMID:14651853; HDA (part of brain) PMID:14651853; HDA (part of metanephros) PMID:14651853; 4 more
- Slc25a22: located in, HDA (part of heart) PMID:14651853; HDA (part of liver) PMID:14651853; HDA (part of brain) PMID:14651853; HDA (part of metanephros) PMID:14651853; 1 more
- Ndufs5: located in, HDA (part of heart) PMID:14651853; HDA (part of liver) PMID:14651853; HDA (part of brain) PMID:14651853; HDA (part of metanephros) PMID:14651853; 3 more
- Hadhb: is active in, IDA PMID:32513690 | located in, TAS PMID:11390422; HDA (part of heart) PMID:14651853; HDA (part of liver) PMID:14651853; HDA (part of brain) PMID:14651853; 6 more
- mt-Nd6: is active in, IBA | located in, HDA PMID:18614015
- Acot10: is active in, IBA | located in, HDA (part of heart) PMID:14651853; HDA (part of liver) PMID:14651853; HDA (part of brain) PMID:14651853; HDA (part of metanephros) PMID:14651853; 3 more
- Foxk2: is active in, IDA PMID:38735474 | located in, ISO
- Ckb: is active in, IDA PMID:33597756 | located in, HDA (part of heart) PMID:14651853; HDA (part of liver) PMID:14651853; HDA (part of brain) PMID:14651853; HDA (part of metanephros) PMID:14651853; 1 more
- Kdg4: located in, HDA (part of heart) PMID:14651853; HDA (part of liver) PMID:14651853; HDA (part of brain) PMID:14651853; HDA (part of metanephros) PMID:14651853; 5 more
- Hdhd5: is active in, IBA | located in, HDA PMID:18614015; IEA; ISO
- Alkbh7 (alkB homolog 7): located in, HDA PMID:18614015; IEA; ISO
- Ndufaf3: located in, HDA PMID:18614015
- Mthfs: is active in, IBA | located in, HDA PMID:18614015; ISO
- Ndufb8: located in, HDA (part of heart) PMID:14651853; HDA (part of liver) PMID:14651853; HDA (part of brain) PMID:14651853; HDA (part of metanephros) PMID:14651853; 4 more
- Tomm6: located in, HDA PMID:18614015; IEA; ISO
- Serhl: located in, HDA PMID:18614015
- Nox4: located in, ISO | part of, IDA PMID:23624625
- Mrm2 (mitochondrial rRNA methyltransferase 2): is active in, IBA | located in, HDA PMID:18614015; EXP PMID:24036117; IEA; ISO
- Bag5: located in, ISS (existence overlaps cellular response to oxidative stress); IEA; ISO
- Slc25a29: is active in, IBA | located in, IDA PMID:12882971; HDA PMID:18614015; IDA PMID:19287344; IEA; 1 more
- Abcd1: located in, HDA PMID:18614015
- Dbt: is active in, IBA | located in, HDA (part of heart) PMID:14651853; HDA (part of liver) PMID:14651853; HDA (part of brain) PMID:14651853; HDA (part of metanephros) PMID:14651853; 3 more
- Mgme1: is active in, IBA | located in, HDA PMID:18614015; IEA; ISO
- Tstd1: located in, HDA PMID:18614015
- Cox20: is active in, IBA | located in, HDA PMID:18614015; IEA; ISO
- Aars2: is active in, IBA | located in, HDA PMID:18614015; IEA; ISO
- Cyct (cytochrome c, testis): located in, HDA PMID:18614015
- Clic4: located in, IDA PMID:10593946; HDA (part of heart) PMID:14651853; HDA (part of liver) PMID:14651853; HDA (part of brain) PMID:14651853; 5 more
- Clu: located in, IDA PMID:22197644; ISS; IEA; ISO
- Caprin2: located in, ISO; ISS
- Timm9: located in, HDA (part of heart) PMID:14651853; HDA (part of liver) PMID:14651853; HDA (part of brain) PMID:14651853; HDA (part of metanephros) PMID:14651853; 3 more
- Acsl4: located in, HDA PMID:18614015; IDA (part of Leydig cell) PMID:23159612
- Pdk4: is active in, IBA | located in, HDA (part of heart) PMID:14651853; HDA (part of liver) PMID:14651853; HDA (part of brain) PMID:14651853; HDA (part of metanephros) PMID:14651853; 1 more
- Adck1: located in, HDA PMID:18614015; ISS; IEA; ISO
- Sphkap: is active in, IBA | located in, IDA (part of cardiac muscle cell) PMID:22084075
- Sphk2: located in, IDA PMID:25637806
- Nos1ap: located in, IDA (part of heart) PMID:19800018
- Mccc2: is active in, IBA | located in, HDA (part of heart) PMID:14651853; HDA (part of liver) PMID:14651853; HDA (part of brain) PMID:14651853; HDA (part of metanephros) PMID:14651853; 3 more
- Tdrkh: located in, HDA PMID:18614015; IDA PMID:23714778; IEA
- Surf1: is active in, IBA | located in, HDA (part of liver) PMID:14651853; HDA (part of brain) PMID:14651853; HDA (part of metanephros) PMID:14651853; HDA PMID:18614015
- Aldh7a1: located in, HDA (part of heart) PMID:14651853; HDA (part of liver) PMID:14651853; HDA (part of brain) PMID:14651853; HDA (part of metanephros) PMID:14651853; 4 more
- Mrps15: located in, HDA (part of liver) PMID:14651853; HDA (part of brain) PMID:14651853; HDA (part of metanephros) PMID:14651853; HDA PMID:18614015; 2 more
- Mrpl35: is active in, IBA | located in, HDA PMID:18614015; IEA; ISO
- Mrps10: is active in, IBA | located in, HDA PMID:18614015; ISS; IEA; ISO
- Acadvl: located in, HDA (part of heart) PMID:14651853; HDA (part of liver) PMID:14651853; HDA (part of brain) PMID:14651853; HDA (part of metanephros) PMID:14651853; 3 more
- Ywhaz: located in, HDA (part of heart) PMID:14651853; HDA (part of liver) PMID:14651853; HDA (part of brain) PMID:14651853; HDA (part of metanephros) PMID:14651853
- Lap3: located in, HDA (part of heart) PMID:14651853; HDA (part of liver) PMID:14651853; HDA (part of brain) PMID:14651853; HDA (part of metanephros) PMID:14651853; 1 more
- Pdpr: is active in, IBA | located in, HDA PMID:18614015
- Mrpl33: is active in, IBA | located in, HDA (part of heart) PMID:14651853; HDA (part of liver) PMID:14651853; HDA (part of brain) PMID:14651853; HDA (part of metanephros) PMID:14651853; 4 more
- Adcy10: is active in, ISO | located in, EXP PMID:12475901; IEA; ISO
- Letm1: is active in, IBA | located in, HDA (part of heart) PMID:14651853; HDA (part of liver) PMID:14651853; HDA (part of brain) PMID:14651853; HDA (part of metanephros) PMID:14651853; 4 more
- Grpel1: located in, HDA (part of heart) PMID:14651853; HDA (part of liver) PMID:14651853; HDA (part of brain) PMID:14651853; HDA (part of metanephros) PMID:14651853; 3 more
- Raf1: is active in, IBA | located in, IEA
- Rab8b: located in, HDA PMID:18614015
- Tax1bp1: is active in, IEA; ISO | located in, ISS; IEA
- Acsl5: is active in, IBA | located in, HDA (part of heart) PMID:14651853; HDA (part of liver) PMID:14651853; HDA (part of brain) PMID:14651853; HDA (part of metanephros) PMID:14651853; 4 more
- Ndufs3: located in, HDA (part of heart) PMID:14651853; HDA (part of liver) PMID:14651853; HDA (part of brain) PMID:14651853; HDA (part of metanephros) PMID:14651853; 3 more
- Akt1 (Akt serine/threonine kinase 1): located in, IDA (part of motor neuron; part of future spinal cord) PMID:16116448; ISO
- Aifm1: is active in, IBA | located in, HDA (part of heart) PMID:14651853; HDA (part of liver) PMID:14651853; HDA (part of brain) PMID:14651853; HDA (part of metanephros) PMID:14651853; 12 more
- Gpat2: is active in, IBA | located in, IDA PMID:14724270; IDA PMID:17689486
- Dmac2 (distal membrane arm assembly complex 2): located in, HDA PMID:18614015; IEA
- Cyp27b1 (cytochrome P450, family 27, subfamily b, polypeptide 1): is active in, IBA | located in, HDA (part of liver) PMID:14651853; HDA (part of brain) PMID:14651853; HDA (part of metanephros) PMID:14651853; HDA PMID:18614015
- Rsad1 (radical S-adenosyl methionine domain containing 1): located in, HDA PMID:18614015; IEA
- Cat: is active in, IBA | located in, HDA (part of heart) PMID:14651853; HDA (part of liver) PMID:14651853; HDA (part of brain) PMID:14651853; HDA (part of metanephros) PMID:14651853
- Gk2: is active in, IBA | located in, HDA PMID:18614015
- Decr1: is active in, IBA | located in, HDA (part of heart) PMID:14651853; HDA (part of liver) PMID:14651853; HDA (part of brain) PMID:14651853; HDA (part of metanephros) PMID:14651853; 4 more
- Nudt2: located in, HDA PMID:18614015
- Ndufv1: located in, HDA (part of heart) PMID:14651853; HDA (part of liver) PMID:14651853; HDA (part of brain) PMID:14651853; HDA (part of metanephros) PMID:14651853; 1 more
- Tpo: located in, HDA (part of liver) PMID:14651853; HDA (part of brain) PMID:14651853; HDA (part of metanephros) PMID:14651853
- Acot8: located in, HDA (part of heart) PMID:14651853; HDA (part of liver) PMID:14651853; HDA (part of brain) PMID:14651853; HDA (part of metanephros) PMID:14651853
- Rpl10a: located in, HDA PMID:18614015
- Nme3: is active in, IBA | located in, HDA PMID:18614015
- Atp5mf: located in, HDA (part of heart) PMID:14651853; HDA (part of liver) PMID:14651853; HDA (part of brain) PMID:14651853; HDA (part of metanephros) PMID:14651853; 3 more
- Hao2: located in, HDA PMID:18614015
- Tmem186: is active in, IBA | located in, HDA PMID:18614015; IEA; ISO
- Ndufs8: located in, HDA (part of heart) PMID:14651853; HDA (part of liver) PMID:14651853; HDA (part of brain) PMID:14651853; HDA (part of metanephros) PMID:14651853; 3 more
- Hsd3b1: located in, HDA PMID:18614015
- Poldip2: located in, HDA (part of heart) PMID:14651853; HDA (part of liver) PMID:14651853; HDA (part of brain) PMID:14651853; HDA (part of metanephros) PMID:14651853; 4 more
- Abhd10: is active in, IBA | located in, HDA PMID:18614015; ISS; IEA; ISO
- Ca5a: is active in, IBA | located in, IDA PMID:10677517; HDA (part of heart) PMID:14651853; HDA (part of liver) PMID:14651853; HDA (part of brain) PMID:14651853; 5 more | part of, IEA
- mt-Ts2: located in, TAS PMID:7332926
- mt-Nd4l: located in, HDA PMID:18614015
- Cyp17a1: located in, HDA (part of heart) PMID:14651853; HDA (part of liver) PMID:14651853; HDA (part of brain) PMID:14651853; HDA (part of metanephros) PMID:14651853
- Bcl2l13: is active in, IMP PMID:31266807; IBA | located in, HDA PMID:18614015; IEA; ISO
- Cox11 (cytochrome c oxidase assembly protein 11, copper chaperone): located in, HDA PMID:18614015; IEA; ISO
- Fem1a: is active in, ISO | located in, IDA PMID:19406122; IEA
- Coxfa4l2: is active in, IBA | located in, IDA PMID:22100406; IDA PMID:34724256; IEA; ISO
- Gk (glycerol kinase): is active in, IBA; ISO | located in, HDA (part of liver) PMID:14651853; HDA (part of brain) PMID:14651853; HDA (part of metanephros) PMID:14651853; HDA PMID:18614015; 1 more
- Acacb: is active in, IBA | located in, IDA PMID:10677481; HDA PMID:18614015; IEA; ISO
- Dnajc4: located in, HDA PMID:18614015
- Nars2: is active in, IBA | located in, HDA PMID:18614015; ISS; IEA; ISO
- Mpv17l2: is active in, IBA | located in, HDA PMID:18614015
- Map2k1 (mitogen-activated protein kinase kinase 1): located in, TAS PMID:19565474; IEA
- Bid: is active in, IBA | located in, IDA (part of hepatocyte; part of liver) PMID:11369777; HDA PMID:18614015; ISO; IEA
- Pyurf: located in, HDA PMID:18614015; ISS; IEA; ISO
- Slc25a30 (solute carrier family 25, member 30): located in, IDA PMID:15809292; HDA PMID:18614015
- Fem1al: is active in, ISS; ISO | located in, ISS; IEA
- Pgs1: is active in, IBA; IEA; ISO | located in, HDA PMID:18614015; ISS; IEA
- Acot2: located in, TAS PMID:10567408; HDA (part of heart) PMID:14651853; HDA (part of liver) PMID:14651853; HDA (part of brain) PMID:14651853; 3 more
- Dhrs1 (dehydrogenase/reductase 1): located in, HDA PMID:18614015
- Snap23: located in, ISO | part of, IEA
- Gmppb: located in, HDA PMID:18614015
- Glul: located in, HDA (part of heart) PMID:14651853; HDA (part of liver) PMID:14651853; HDA (part of brain) PMID:14651853; HDA (part of metanephros) PMID:14651853; 2 more
- Tshz3: located in, HDA PMID:18614015
- Mrpl3: located in, HDA (part of heart) PMID:14651853; HDA (part of liver) PMID:14651853; HDA (part of brain) PMID:14651853; HDA (part of metanephros) PMID:14651853; 4 more
- Fars2: is active in, IBA | located in, HDA PMID:18614015; ISS; IEA; ISO
- Acp6 (acid phosphatase 6, lysophosphatidic): is active in, IBA | located in, EXP PMID:12010880; HDA (part of heart) PMID:14651853; HDA (part of liver) PMID:14651853; HDA (part of brain) PMID:14651853; 4 more
- Ndufb2: located in, HDA (part of heart) PMID:14651853; HDA (part of liver) PMID:14651853; HDA (part of brain) PMID:14651853; HDA (part of metanephros) PMID:14651853; 1 more
- Atp5pd: located in, HDA (part of liver) PMID:14651853; HDA (part of brain) PMID:14651853; HDA (part of metanephros) PMID:14651853; IDA PMID:14651853; 3 more
- Lonp1: is active in, IEA; ISO | located in, IDA PMID:12657466; HDA (part of heart) PMID:14651853; HDA (part of liver) PMID:14651853; HDA (part of brain) PMID:14651853; 4 more
- Zfhx3: located in, HDA (part of heart) PMID:14651853; HDA (part of liver) PMID:14651853; HDA (part of brain) PMID:14651853; HDA (part of metanephros) PMID:14651853
- D2hgdh: is active in, IBA | located in, IEA; ISO; ISS PMID:15070399
- Slc25a13: located in, HDA (part of heart) PMID:14651853; HDA (part of liver) PMID:14651853; HDA (part of brain) PMID:14651853; HDA (part of metanephros) PMID:14651853; 5 more
- Qdpr: located in, HDA PMID:18614015
- Dhrs4: located in, IDA PMID:14651853
- Timcc (TIM double twin CX3C motif chaperone): located in, HDA (part of heart) PMID:14651853; HDA (part of liver) PMID:14651853; HDA (part of brain) PMID:14651853; HDA (part of metanephros) PMID:14651853; 3 more
- Mapk8 (mitogen-activated protein kinase 8): located in, IDA (part of heart) PMID:11884367
- Ddx1: located in, IDA PMID:21703541; IEA
- Mrpl30: located in, HDA PMID:18614015; ISS; IEA; ISO
- mt-Cytb: located in, IDA PMID:16120479; HDA PMID:18614015; IEA; ISO
- Mrpl28: located in, HDA PMID:18614015; ISS; IEA; ISO
- Atp5f1b: located in, HDA (part of heart) PMID:14651853; HDA (part of liver) PMID:14651853; HDA (part of brain) PMID:14651853; HDA (part of metanephros) PMID:14651853; 5 more
- Clic1: located in, IDA PMID:19703605
- Ndufb6: located in, HDA (part of heart) PMID:14651853; HDA (part of liver) PMID:14651853; HDA (part of brain) PMID:14651853; HDA (part of metanephros) PMID:14651853; 3 more
- Rdh13: located in, HDA PMID:18614015; IEA; ISO
- Prelid3a: located in, HDA PMID:18614015; ISS; IEA
- Atp5f1e: located in, HDA (part of heart) PMID:14651853; HDA (part of liver) PMID:14651853; HDA (part of brain) PMID:14651853; HDA (part of metanephros) PMID:14651853; 2 more
- Mrpl41: located in, HDA PMID:18614015; ISS; IEA; ISO
- Mrrf: is active in, IBA; IEA; ISO | located in, HDA PMID:18614015; ISS; IEA
- Mpc2: located in, HDA (part of liver) PMID:14651853; HDA (part of brain) PMID:14651853; HDA (part of metanephros) PMID:14651853; IDA PMID:14651853; 4 more
- Dnajc11: located in, HDA PMID:18614015; EXP PMID:25111180; IEA; ISO
- Slc25a15: is active in, IBA | located in, HDA PMID:18614015; IEA; ISO
- Glrx: located in, HDA PMID:18614015
- Card19: is active in, IDA PMID:32763502; IBA | located in, IEA; ISO
- Mpv17l: is active in, IBA | located in, HDA PMID:18614015
- Ptcd2: is active in, IBA | located in, HDA PMID:18614015; IEA; ISO; ISO PMID:18729827
- Prelid1: located in, IDA PMID:14640972; IEA; ISO
- Slc25a37: located in, HDA PMID:18614015; IDA PMID:19805291
- Mccc1 (methylcrotonoyl-Coenzyme A carboxylase 1 (alpha)): is active in, IBA | located in, HDA (part of heart) PMID:14651853; HDA (part of liver) PMID:14651853; HDA (part of brain) PMID:14651853; HDA (part of metanephros) PMID:14651853; 3 more
- Nipsnap1: is active in, IBA | located in, HDA (part of heart) PMID:14651853; HDA (part of liver) PMID:14651853; HDA (part of brain) PMID:14651853; HDA (part of metanephros) PMID:14651853; 4 more
- Auh: is active in, IBA | located in, IDA PMID:10072761; HDA (part of heart) PMID:14651853; HDA (part of liver) PMID:14651853; HDA (part of brain) PMID:14651853; 4 more
- Tusc2: is active in, IBA | located in, IDA PMID:17318811
- Plgrkt: located in, HDA PMID:18614015
- Ccdc136: located in, HDA PMID:18614015
- Pmpca: located in, HDA PMID:18614015; IEA; ISO
- Msrb3: located in, ISO; ISO PMID:14699060
- Mul1: is active in, IBA | located in, HDA PMID:18614015; IEA; ISO
- Aqp8: located in, IDA PMID:14512882; IDA PMID:15859952
- Mrpl44: located in, IDA PMID:26221731; IEA; ISO
- Hspb7: located in, HDA PMID:18614015
- Lypla1 (lysophospholipase 1): is active in, IEA; ISO | located in, HDA (part of heart) PMID:14651853; HDA (part of liver) PMID:14651853; HDA (part of brain) PMID:14651853; HDA (part of metanephros) PMID:14651853
- Tomm20: is active in, ISO | located in, IDA (part of hepatocyte) PMID:12931191; HDA (part of liver) PMID:14651853; HDA (part of brain) PMID:14651853; HDA (part of metanephros) PMID:14651853; 10 more
- Adprs: is active in, IBA | located in, IDA PMID:24191052; IEA; ISO
- Tmem160: located in, HDA PMID:18614015
- Wasf1: located in, IDA (part of fibroblast) PMID:12931191; IDA (part of hepatocyte) PMID:12931191
- Mettl13: located in, IDA PMID:27659353; IEA; ISO
- Gatd3a: is active in, IBA | located in, HDA (part of heart) PMID:14651853; HDA (part of liver) PMID:14651853; HDA (part of brain) PMID:14651853; HDA (part of metanephros) PMID:14651853; 1 more
- Endog: located in, HDA (part of heart) PMID:14651853; HDA (part of liver) PMID:14651853; HDA (part of brain) PMID:14651853; HDA (part of metanephros) PMID:14651853; 4 more
- Crot (carnitine O-octanoyltransferase): located in, HDA PMID:18614015
- Cyp1b1: is active in, IBA | located in, IMP PMID:23692925; IEA
- Tat: located in, HDA (part of heart) PMID:14651853; HDA (part of liver) PMID:14651853; HDA (part of brain) PMID:14651853; HDA (part of metanephros) PMID:14651853
- Cyb5r1: is active in, IBA | located in, HDA PMID:18614015; ISO
- Acadm: is active in, IBA | located in, HDA (part of heart) PMID:14651853; HDA (part of liver) PMID:14651853; HDA (part of brain) PMID:14651853; HDA (part of metanephros) PMID:14651853; 4 more
- Immt: located in, HDA (part of heart) PMID:14651853; HDA (part of liver) PMID:14651853; HDA (part of brain) PMID:14651853; HDA (part of metanephros) PMID:14651853; 5 more
- Cisd3: is active in, IBA | located in, HDA PMID:18614015; IEA; ISO; ISO PMID:17376863
- mt-Nd4: located in, HDA PMID:18614015
- Rpusd4: located in, HDA PMID:18614015; IEA; ISO
- Vdac3: located in, HDA (part of liver) PMID:14651853; HDA (part of brain) PMID:14651853; HDA (part of metanephros) PMID:14651853; HDA PMID:18614015; 2 more
- Atp6v1e1: located in, HDA (part of heart) PMID:14651853; HDA (part of liver) PMID:14651853; HDA (part of brain) PMID:14651853; HDA (part of metanephros) PMID:14651853
- Cps1: located in, IDA PMID:22402285; IDA PMID:26767982; IDA PMID:6200105; IEA; 1 more
- Secisbp2: is active in, IBA | located in, HDA PMID:18614015
- Slc25a51: is active in, IBA | located in, HDA PMID:18614015; ISO
- Cstad: located in, HDA PMID:18614015
- Rab24 (RAB24, member RAS oncogene family): located in, HDA PMID:18614015
- Gpd2: is active in, IBA | located in, HDA (part of heart) PMID:14651853; HDA (part of liver) PMID:14651853; HDA (part of brain) PMID:14651853; HDA (part of metanephros) PMID:14651853; 3 more
- Aco1 (aconitase 1): located in, HDA PMID:18614015; ISO
- Me3: is active in, IBA | located in, HDA PMID:18614015
- Gatb: is active in, IBA | located in, HDA (part of liver) PMID:14651853; HDA (part of brain) PMID:14651853; HDA (part of metanephros) PMID:14651853; HDA PMID:18614015; 3 more
- Shmt1 (serine hydroxymethyltransferase 1 (soluble)): is active in, IBA | located in, HDA (part of heart) PMID:14651853; HDA (part of liver) PMID:14651853; HDA (part of brain) PMID:14651853; HDA (part of metanephros) PMID:14651853; 1 more
- Hsd3b4: located in, HDA (part of heart) PMID:14651853; HDA (part of liver) PMID:14651853; HDA (part of brain) PMID:14651853; HDA (part of metanephros) PMID:14651853; 1 more
- Ehhadh: located in, HDA (part of heart) PMID:14651853; HDA (part of liver) PMID:14651853; HDA (part of brain) PMID:14651853; HDA (part of metanephros) PMID:14651853; 1 more
- Cox6b2: is active in, IBA | located in, HDA PMID:18614015; IEA
- Atp5f1a: located in, HDA (part of heart) PMID:14651853; HDA (part of liver) PMID:14651853; HDA (part of brain) PMID:14651853; HDA (part of metanephros) PMID:14651853; 5 more
- Ctsb: located in, HDA (part of heart) PMID:14651853; HDA (part of liver) PMID:14651853; HDA (part of brain) PMID:14651853; HDA (part of metanephros) PMID:14651853
- Tomm7: located in, HDA PMID:18614015; ISO
- Coa8: is active in, IBA | located in, IDA (part of smooth muscle cell; part of thoracic aorta) PMID:16782708; HDA PMID:18614015; IDA PMID:18977203; ISO
- Agr2 (anterior gradient 2): located in, HDA PMID:18614015
- Gstm2: located in, IDA PMID:15100242
- Sdhb: located in, IDA PMID:11829486; HDA (part of heart) PMID:14651853; HDA (part of liver) PMID:14651853; HDA (part of brain) PMID:14651853; 7 more
- Atp5f1c: located in, HDA (part of liver) PMID:14651853; HDA (part of brain) PMID:14651853; HDA (part of metanephros) PMID:14651853; HDA PMID:18614015; 1 more
- Amt: is active in, IBA | located in, HDA PMID:18614015; ISS; IEA; ISO
- Mtfmt: is active in, IBA | located in, HDA (part of heart) PMID:14651853; HDA (part of liver) PMID:14651853; HDA (part of brain) PMID:14651853; HDA (part of metanephros) PMID:14651853; 3 more
- Spmip6: located in, IDA PMID:31504408; IEA
- Proca1: located in, ISS
- Txnrd1: is active in, IBA | located in, HDA PMID:18614015
- Kynu: is active in, IBA | located in, HDA PMID:18614015; IEA; ISO
- Vdac2: located in, HDA (part of heart) PMID:14651853; HDA (part of liver) PMID:14651853; HDA (part of brain) PMID:14651853; HDA (part of metanephros) PMID:14651853; 3 more
